GO term: calcium-dependent protein serine/threonine kinase activity
Species: Macaca mulatta
Database: Gene Ontology annotations
Description: Calcium-dependent catalysis of the reactions: ATP + a protein serine = ADP + protein serine phosphate; and ATP + a protein threonine = ADP + protein threonine phosphate.
Identifier: GO:0009931
Parent terms: is a protein serine/threonine kinase activity
Child terms with annotated genes: calcium,diacylglycerol-dependent serine/threonine kinase activity (5)
Aspect: molecular function
Evidence codes: IBA biological aspect of ancestor

Genes annotated directly: enables, IBA (5):
CAMK4, MAPKAPK2, MAPKAPK5, MKNK1, MKNK2

Further genes annotated to more specific terms (5):
PRKCD PRKCE PRKCB PRKCA PRKCG
